fumarylacetoacetase activity
Rattus norvegicus, Gene Ontology annotations

Catalysis of the reaction: 4-fumarylacetoacetate + H2O = acetoacetate + fumarate + H+.

Identifier: GO:0004334
Parent terms: is a hydrolase activity, acting on carbon-carbon bonds, in ketonic substances
Aspect: molecular function
Evidence codes: IBA biological aspect of ancestor; IEA electronic annotation; ISO sequence orthology; ISS sequence or structural similarity; TAS traceable author statement

Genes annotated directly (2):
- Btbd9 (BTB domain containing 9): enables, ISS
- Fah (fumarylacetoacetate hydrolase): enables, TAS PMID:1916290; IEA; ISS; IBA; 1 more
